SAG (Homo sapiens): relations recorded in MSigDB transcription factor motif sets

SAG has its expression controlled by ESR1; ESRRA; HAND1; RORA; STAT5A; STAT6.